# negative regulation of excitatory synapse assembly

Organism: Homo sapiens
Source: Gene Ontology annotations
Aspect: biological process
Evidence codes: IBA biological aspect of ancestor; IEA electronic annotation; ISS sequence or structural similarity

Any process that stops, prevents or reduces the frequency, rate or extent of excitatory synapse assembly.

Genes annotated directly (2):
- CLSTN3 (calsyntenin 3): involved in, ISS
- PTPN13 (protein tyrosine phosphatase non-receptor type 13): involved in, IBA; IEA

Identifier: GO:1904890
Synonyms: down regulation of excitatory synapse assembly; down regulation of excitatory synapse formation; down-regulation of excitatory synapse assembly; down-regulation of excitatory synapse formation; downregulation of excitatory synapse assembly; downregulation of excitatory synapse formation
Parent terms: is a negative regulation of synapse assembly; is a regulation of excitatory synapse assembly
Regulates: negatively regulates excitatory synapse assembly
